GO term: endodeoxyribonuclease complex
Species: Homo sapiens
Database: Gene Ontology annotations
Description: A protein complex which is capable of endodeoxyribonuclease activity.
Identifier: GO:1905347
Parent terms: is a endonuclease complex
Child terms with annotated genes: Holliday junction resolvase complex (4)
Aspect: cellular component
Evidence codes: IBA biological aspect of ancestor; IDA direct assay; IEA electronic annotation; IPI physical interaction

Genes annotated directly (4):
- EME1 (essential meiotic structure-specific endonuclease 1): part of, IPI PMID:24733841; IEA
- EME2 (essential meiotic structure-specific endonuclease subunit 2): part of, IPI PMID:17289582; IDA PMID:24813886; IDA PMID:35290797; IEA
- MUS81 (MUS81 structure-specific endonuclease subunit): part of, IPI PMID:17289582; IPI PMID:24733841; IDA PMID:24813886; IDA PMID:35290797
- RAG1 (recombination activating 1): part of, IBA

Further genes annotated to more specific terms (1):
SLX4
